Gene list: LINC00160
Species: Homo sapiens
Database: Enrichr library lncHUB lncRNA Co-Expression
Set type: genes whose expression correlates most with the named gene across public RNA-seq samples
Resource: https://amp.pharm.mssm.edu/lnchub/

Genes (100):
- SMIM14 (small integral membrane protein 14)
- CLDN25 (claudin 25)
- CEP15 (centrosomal protein 15)
- SCYL3 (SCY1 like pseudokinase 3)
- CLPSL2 (colipase like 2)
- RTN4RL1 (reticulon 4 receptor like 1)
- LMX1B (LIM homeobox transcription factor 1 beta)
- AKR1B15 (aldo-keto reductase family 1 member B15)
- FAM241A (family with sequence similarity 241 member A)
- BLVRA (biliverdin reductase A)
- TMEM86A (transmembrane protein 86A)
- GGPS1 (geranylgeranyl diphosphate synthase 1)
- PPM1J (protein phosphatase, Mg2+/Mn2+ dependent 1J)
- SERHL2 (serine hydrolase like 2)
- COL10A1 (collagen type X alpha 1 chain)
- KCTD3 (potassium channel tetramerization domain containing 3)
- ABCC12 (ATP binding cassette subfamily C member 12)
- SPINK8 (serine peptidase inhibitor Kazal type 8 (putative))
- SLC49A3 (solute carrier family 49 member 3)
- IRX3 (iroquois homeobox 3)
- NBPF6 (NBPF member 6)
- SUSD3 (sushi domain containing 3)
- FSIP1 (fibrous sheath interacting protein 1)
- SIDT1 (SID1 transmembrane family member 1)
- ENSA (endosulfine alpha)
- CREB3L4 (cAMP responsive element binding protein 3 like 4)
- GUSB (glucuronidase beta)
- EFHD1 (EF-hand domain family member D1)
- C5AR2 (complement C5a receptor 2)
- SH3BGRL (SH3 domain binding glutamate rich protein like)
- FASN (fatty acid synthase)
- MPV17L (MPV17 mitochondrial inner membrane protein like)
- NAT1 (N-acetyltransferase 1)
- NCBP2L (nuclear cap binding protein subunit 2 like)
- CT62 (cancer/testis associated 62)
- GJC3 (gap junction protein gamma 3)
- SREBF1 (sterol regulatory element binding transcription factor 1)
- GATA3 (GATA binding protein 3)
- MUCL1 (mucin like 1)
- AGR3 (anterior gradient 3, protein disulphide isomerase family member)
- C1orf21 (chromosome 1 open reading frame 21)
- GALNT6 (polypeptide N-acetylgalactosaminyltransferase 6)
- ABCC11 (ATP binding cassette subfamily C member 11)
- VAV3 (vav guanine nucleotide exchange factor 3)
- SULT1C3 (sulfotransferase family 1C member 3)
- CRIP1 (cysteine rich protein 1)
- DEGS2 (delta 4-desaturase, sphingolipid 2)
- GSTM5 (glutathione S-transferase mu 5)
- HEATR4 (HEAT repeat containing 4)
- CLPSL1 (colipase like 1)
- APOD (apolipoprotein D)
- AACS (acetoacetyl-CoA synthetase)
- ZNF552 (zinc finger protein 552)
- PIK3R3 (phosphoinositide-3-kinase regulatory subunit 3)
- TBC1D9 (TBC1 domain family member 9)
- ESR1 (estrogen receptor 1)
- RNASE12 (ribonuclease A family member 12 (inactive))
- PRLR (prolactin receptor)
- GSTT2B (glutathione S-transferase theta 2B)
- ATOSA (atos homolog A)
- TC2N (tandem C2 domains, nuclear)
- TRPS1 (transcriptional repressor GATA binding 1)
- SIAH2 (siah E3 ubiquitin protein ligase 2)
- SLC35D4 (solute carrier family 35 member D4)
- XBP1 (X-box binding protein 1)
- PKIB (cAMP-dependent protein kinase inhibitor beta)
- AR (androgen receptor)
- EVL (Enah/Vasp-like)
- TTC39A (tetratricopeptide repeat domain 39A)
- SLC39A11 (solute carrier family 39 member 11)
- IRX5 (iroquois homeobox 5)
- NVL (nuclear VCP like)
- PEX11B (peroxisomal biogenesis factor 11 beta)
- TSPAN13 (tetraspanin 13)
- SLCO1B7 (solute carrier organic anion transporter family member 1B7 (putative))
- TMEM254 (transmembrane protein 254)
- TMEM25 (transmembrane protein 25)
- FOXA1 (forkhead box A1)
- ACOT4 (acyl-CoA thioesterase 4)
- TSPAN15 (tetraspanin 15)
- MYOM2 (myomesin 2)
- MLPH (melanophilin)
- TFAP2B (transcription factor AP-2 beta)
- FGD3 (FYVE, RhoGEF and PH domain containing 3)
- KDM4B (lysine demethylase 4B)
- AZGP1 (alpha-2-glycoprotein 1, zinc-binding)
- KIAA0040 (KIAA0040)
- TPRG1 (tumor protein p63 regulated 1)
- GSTT2 (glutathione S-transferase theta 2 (gene/pseudogene))
- DNAJC1 (DnaJ heat shock protein family (Hsp40) member C1)
- ELOVL5 (ELOVL fatty acid elongase 5)
- NEK10 (NIMA related kinase 10)
- JPT2 (Jupiter microtubule associated homolog 2)
- RABEP1 (rabaptin, RAB GTPase binding effector protein 1)
- UGT2B11 (UDP glucuronosyltransferase family 2 member B11)
- CIB3 (calcium and integrin binding family member 3)
- CLIC6 (CLIC family member 6)
- NBPF4 (NBPF member 4)
- MAPKAPK2 (MAPK activated protein kinase 2)
- SLC50A1 (solute carrier family 50 member 1)
